Organism: Homo sapiens
Source: miEAA, GO Annotations indirect mature

microRNAs (87):
- hsa-let-7a-5p
- hsa-miR-1178-5p
- hsa-miR-122-5p
- hsa-miR-124-3p
- hsa-miR-1250-3p
- hsa-miR-125b-5p
- hsa-miR-1262
- hsa-miR-1292-5p
- hsa-miR-1293
- hsa-miR-153-5p
- hsa-miR-16-5p
- hsa-miR-1827
- hsa-miR-18a-3p
- hsa-miR-214-5p
- hsa-miR-2682-5p
- hsa-miR-26b-5p
- hsa-miR-27b-3p
- hsa-miR-2861
- hsa-miR-31-5p
- hsa-miR-3140-3p
- hsa-miR-3165
- hsa-miR-3195
- hsa-miR-335-5p
- hsa-miR-34b-5p
- hsa-miR-363-5p
- hsa-miR-3679-3p
- hsa-miR-4279
- hsa-miR-4290
- hsa-miR-4311
- hsa-miR-4438
- hsa-miR-4446-5p
- hsa-miR-4471
- hsa-miR-4483
- hsa-miR-449c-5p
- hsa-miR-4659a-3p
- hsa-miR-4659b-3p
- hsa-miR-4691-5p
- hsa-miR-4701-3p
- hsa-miR-4720-3p
- hsa-miR-4731-5p
- hsa-miR-4766-5p
- hsa-miR-4804-3p
- hsa-miR-491-3p
- hsa-miR-504-3p
- hsa-miR-548ac
- hsa-miR-548ae-3p
- hsa-miR-548ah-3p
- hsa-miR-548aj-3p
- hsa-miR-548am-3p
- hsa-miR-548aq-3p
- hsa-miR-548au-3p
- hsa-miR-548az-5p
- hsa-miR-548bb-3p
- hsa-miR-548d-3p
- hsa-miR-548h-3p
- hsa-miR-548j-3p
- hsa-miR-548n
- hsa-miR-548t-5p
- hsa-miR-548x-3p
- hsa-miR-548z
- hsa-miR-5681a
- hsa-miR-580-3p
- hsa-miR-615-5p
- hsa-miR-6735-3p
- hsa-miR-6736-5p
- hsa-miR-6741-5p
- hsa-miR-6745
- hsa-miR-6748-3p
- hsa-miR-6749-5p
- hsa-miR-6756-5p
- hsa-miR-6758-5p
- hsa-miR-6766-5p
- hsa-miR-6792-3p
- hsa-miR-6795-3p
- hsa-miR-6807-5p
- hsa-miR-6826-3p
- hsa-miR-6856-5p
- hsa-miR-6880-5p
- hsa-miR-6882-3p
- hsa-miR-6887-3p
- hsa-miR-6894-3p
- hsa-miR-7151-3p
- hsa-miR-7155-5p
- hsa-miR-7704
- hsa-miR-8059
- hsa-miR-8071
- hsa-miR-942-5p

microRNA set: positive regulation of vitamin D 24-hydroxylase activity (GO:0010980)
